Organism: Homo sapiens
Source: miEAA, miRPathDB Reactome mature

microRNAs (13):
- hsa-miR-3691-5p
- hsa-miR-6726-5p
- hsa-miR-193a-3p
- hsa-miR-5591-5p
- hsa-miR-615-3p
- hsa-miR-920
- hsa-miR-29b-3p
- hsa-miR-6090
- hsa-miR-423-3p
- hsa-miR-190a-5p
- hsa-miR-15a-5p
- hsa-miR-543
- hsa-miR-127-3p

microRNA set: XBP1(S) activates chaperone genes
